# BMP2K

Organism: Homo sapiens
Source: Enrichr library BioPlex 2017
Set type: proteins that physically interact with the named protein or belong to its complex
Resource: http://bioplex.hms.harvard.edu/

Genes (12):
AP2M1 AP2S1 CLINT1 INTS4 LIMS1 PICALM RALBP1 REPS1 RUNDC3A SLC25A41 STAMBP STAMBPL1
